Organism: Homo sapiens
Source: Probes & Drugs

Targets (6):
- ACACA (acetyl-CoA carboxylase alpha): inhibitor; biochemical pActivity 7.91
- SLCO1B1 (solute carrier organic anion transporter family member 1B1): cellular pActivity 4.93
- ABCC1 (ATP binding cassette subfamily C member 1 (ABCC1 blood group)): cellular pActivity 4.41
- ACACB (acetyl-CoA carboxylase beta): inhibitor; biochemical pActivity 7.6
- ABCG2 (ATP binding cassette subfamily G member 2 (JR blood group)): cellular pActivity 4.17
- ABCB11 (ATP binding cassette subfamily B member 11): cellular pActivity 4.03

Compound: CLESACOSTAT
